GO term: regulation of cell morphogenesis
Species: Candidozyma auris
Database: Gene Ontology annotations
Description: Any process that modulates the frequency, rate or extent of cell morphogenesis. Cell morphogenesis is the developmental process in which the shape of a cell is generated and organized.
Identifier: GO:0022604
Parent terms: is a regulation of anatomical structure morphogenesis
Regulates: regulates cell morphogenesis
Child terms with annotated genes: regulation of cell shape (15); positive regulation of cell morphogenesis (1); regulation of unidimensional cell growth (2)
Aspect: biological process
Evidence codes: IEA electronic annotation

Genes annotated directly (2):
- CNA1: acts upstream of or within, IEA
- CNB1 (calcineurin regulatory subunit B): acts upstream of or within, IEA

Further genes annotated to more specific terms (16):
- B9J08_004456
- B9J08_001297
- B9J08_004116
- RAS1 (Ras family GTPase RAS1)
- B9J08_003868
- B9J08_003241
- B9J08_002611
- ELM1
- B9J08_002053
- B9J08_000269
- B9J08_000822
- B9J08_000417
- B9J08_000984
- RHO1 (Rho family GTPase RHO1)
- B9J08_000288
- TAO3
